Lung Neoplasms
Homo sapiens, Enrichr library PhenGenI Association 2021

Set type: genes mapped to variants associated with a trait
Resource: https://www.ncbi.nlm.nih.gov/gap/phegeni

Genes (121):
- ACTA2 (actin alpha 2, smooth muscle)
- ACTG1P13 (actin gamma 1 pseudogene 13)
- ACTN4P1 (actinin alpha 4 pseudogene 1)
- ACVR1B (activin A receptor type 1B)
- ADAMTS6 (ADAM metallopeptidase with thrombospondin type 1 motif 6)
- ADGRL1 (adhesion G protein-coupled receptor L1)
- APOM (apolipoprotein M)
- ASS1P14 (argininosuccinate synthetase 1 pseudogene 14)
- ATXN2 (ataxin 2)
- BABAM1 (BRISC and BRCA1 A complex member 1)
- BAG6 (BAG cochaperone 6)
- BLACE (B cell acute lymphoblastic leukemia expressed)
- BPTF (bromodomain PHD finger transcription factor)
- BRAP (BRCA1 associated protein)
- BRCA2 (BRCA2 DNA repair associated)
- BRIP1 (BRCA1 interacting DNA helicase 1)
- CDKN2A-AS1 (CDKN2A antisense RNA 1)
- CDKN2B-AS1 (CDKN2B and CDKN2A antisense cis and trans regulatory RNA 1)
- CHEK2 (checkpoint kinase 2)
- CHRNA3 (cholinergic receptor nicotinic alpha 3 subunit)
- CHRNA5 (cholinergic receptor nicotinic alpha 5 subunit)
- CLPTM1L (CLPTM1 like)
- COL2A1 (collagen type II alpha 1 chain)
- CRP (C-reactive protein)
- CRPP1 (C-reactive protein pseudogene 1)
- CUL4AP1 (cullin 4A pseudogene 1)
- DCBLD1 (discoidin, CUB and LCCL domain containing 1)
- DMRTA1 (DMRT like family A1)
- DNAH11 (dynein axonemal heavy chain 11)
- DOCK8 (dedicator of cytokinesis 8)
- EN2 (engrailed homeobox 2)
- ENPP3 (ectonucleotide pyrophosphatase/phosphodiesterase 3)
- ERCC2 (ERCC excision repair 2, TFIIH core complex helicase subunit)
- ERVFRD-3 (endogenous retrovirus group FRD member 3)
- FGFR2 (fibroblast growth factor receptor 2)
- FOXP4-AS1 (FOXP4 antisense RNA 1)
- FRY (FRY microtubule binding protein)
- GBA1LP (glucosylceramidase beta 1 like, pseudogene)
- GKN1 (gastrokine 1)
- GKN2 (gastrokine 2)
- GNG2 (G protein subunit gamma 2)
- GPC5 (glypican 5)
- HHAT (hedgehog acyltransferase)
- HLA-DRB5 (major histocompatibility complex, class II, DR beta 5)
- HLA-DRB9 (major histocompatibility complex, class II, DR beta 9 (pseudogene))
- HNF1B (HNF1 homeobox B)
- HYKK (hydroxylysine kinase)
- IL1RAP (interleukin 1 receptor accessory protein)
- KATNA1 (katanin catalytic subunit A1)
- KCNH1 (potassium voltage-gated channel subfamily H member 1)
- KLC3 (kinesin light chain 3)
- KRT8 (keratin 8)
- LETM1P1 (leucine zipper and EF-hand containing transmembrane protein 1 pseudogene 1)
- LOC101927351
- LOC101927960 (uncharacterized LOC101927960)
- LOC101928923 (uncharacterized LOC101928923)
- LRFN2 (leucine rich repeat and fibronectin type III domain containing 2)
- MAP3K1 (mitogen-activated protein kinase kinase kinase 1)
- MCPH1 (microcephalin 1)
- MECOM (MDS1 and EVI1 complex locus)
- MIGA2 (mitoguardin 2)
- MIPEP (mitochondrial intermediate peptidase)
- MIR3164 (microRNA 3164)
- MIR4457 (microRNA 4457)
- MIR4693 (microRNA 4693)
- MIR4773-2 (microRNA 4773-2)
- MIR6808 (microRNA 6808)
- MTMR3 (myotubularin related protein 3)
- MTND1P36 (MT-ND1 pseudogene 36)
- MTUS1 (microtubule associated scaffold protein 1)
- MTX1 (metaxin 1)
- MXRA8 (matrix remodeling associated 8)
- MYEOV (myeloma overexpressed)
- MYO10 (myosin X)
- NACA2 (nascent polypeptide associated complex subunit alpha 2)
- NEB (nebulin)
- NEK10 (NIMA related kinase 10)
- NELL1 (neural EGFL like 1)
- OTOA (otoancorin)
- PCBP2P3 (PCBP2 pseudogene 3)
- PHACTR2 (phosphatase and actin regulator 2)
- PPL (periplakin)
- PTPN2P2 (PTPN2 pseudogene 2)
- RAB5CP2 (RAB5C, member RAS oncogene family pseudogene 2)
- RAD51B (RAD51 paralog B)
- RAD52 (RAD52 DNA repair protein)
- RALY (RALY heterogeneous nuclear ribonucleoprotein)
- RAP1BP3 (RAP1B pseudogene 3)
- RBMS3 (RNA binding motif single stranded interacting protein 3)
- RIF1 (replication timing regulatory factor 1)
- RNASEH1P3 (ribonuclease H1 pseudogene 3)
- RNU6-26P (RNA, U6 small nuclear 26, pseudogene)
- ROS1 (ROS proto-oncogene 1, receptor tyrosine kinase)
- RPL17P25 (ribosomal protein L17 pseudogene 25)
- RPL21P43 (ribosomal protein L21 pseudogene 43)
- RPL26P19 (ribosomal protein L26 pseudogene 19)
- RPL35AP27 (ribosomal protein L35a pseudogene 27)
- RPS2P1 (ribosomal protein S2 pseudogene 1)
- RPSAP10 (ribosomal protein SA pseudogene 10)
- SEC14L5 (SEC14 like lipid binding 5)
- SENP1 (SUMO specific peptidase 1)
- SFRP1 (secreted frizzled related protein 1)
- SH2B3 (SH2B adaptor protein 3)
- SH3GLB2 (SH3 domain containing GRB2 like, endophilin B2)
- SLC30A8 (solute carrier family 30 member 8)
- SMAD3 (SMAD family member 3)
- SNORD123 (small nucleolar RNA, C/D box 123)
- SYNGR2 (synaptogyrin 2)
- TAS2R1 (taste 2 receptor member 1)
- TENT5A (terminal nucleotidyltransferase 5A)
- TERT (telomerase reverse transcriptase)
- TGM5 (transglutaminase 5)
- TNFRSF19 (TNF receptor superfamily member 19)
- TP63 (tumor protein p63)
- TPRG1-AS2 (TPRG1 antisense RNA 2)
- UBA52P6 (ubiquitin A-52 residue ribosomal protein fusion product 1 pseudogene 6)
- USPL1 (ubiquitin specific peptidase like 1)
- VTI1A (vesicle transport through interaction with t-SNAREs 1A)
- XPOTP1 (exportin for tRNA pseudogene 1)
- ZMAT4 (zinc finger matrin-type 4)
- ZNF101P1 (zinc finger protein 101 pseudogene 1)
